Regulation by c-FLIP
Homo sapiens, miEAA, miRPathDB Reactome mature

microRNAs (4):
hsa-miR-3152-5p, hsa-miR-21-5p, hsa-miR-34a-5p, hsa-miR-146a-5p
